microRNA set: GO0070265 necrotic cell death
Species: Rattus norvegicus
Database: miEAA, miRWalk GO mature

microRNAs (1):
rno-miR-21-5p
